Desmodus rotundus: curated Gene Ontology annotations
Source: UniProt-GOA
Evidence codes: IDA direct assay; ISS sequence or structural similarity

DNA geometric change (biological process, GO:0032392)
- K9IYW4 (High mobility group protein B1): involved in, ISS
- K9IWQ3 (High mobility group protein B3): involved in, ISS

DNA topological change (biological process, GO:0006265)
- K9IGK3 (High mobility group protein B2): involved in, ISS

G protein-coupled acetylcholine receptor signaling pathway (biological process, GO:0007213)
- K9IKF3 (Muscarinic acetylcholine receptor): involved in, ISS (occurs in pinealocyte)
- K9IJT1 (Guanine nucleotide-binding protein subunit alpha): involved in, ISS (occurs in pinealocyte)
- K9IJ43 (Guanine nucleotide-binding protein subunit alpha): involved in, ISS (occurs in pinealocyte)

T cell differentiation in thymus (biological process, GO:0033077)
- K9IWS7 (FAS-associated death domain protein): involved in, ISS

T cell homeostasis (biological process, GO:0043029)
- K9IWS7: involved in, ISS

activin receptor signaling pathway (biological process, GO:0032924)
- K9IKT9 (TGF-beta receptor type-1): involved in, ISS

adenosine metabolic process (biological process, GO:0046085)
- K9IXP4 (acid phosphatase): involved in, ISS

apoptotic process (biological process, GO:0006915)
- K9IWS7: involved in, ISS

cardiac epithelial to mesenchymal transition (biological process, GO:0060317)
- K9IKT9: involved in, ISS
- K9IXN8 (Transforming growth factor beta): involved in, ISS

cardiac muscle cell proliferation (biological process, GO:0060038)
- K9IXN8: involved in, ISS

cardioblast differentiation (biological process, GO:0010002)
- K9IXN8: involved in, ISS

cell migration (biological process, GO:0016477)
- K9IXN8: involved in, ISS

cell morphogenesis (biological process, GO:0000902)
- K9IXN8: involved in, ISS

cell-cell junction organization (biological process, GO:0045216)
- K9IXN8: involved in, ISS
- K9IKD5 (Transforming growth factor beta-3 proprotein): involved in, ISS

collagen fibril organization (biological process, GO:0030199)
- K9IXN8: involved in, ISS

defense response to Gram-negative bacterium (biological process, GO:0050829)
- K9IGK3: involved in, ISS

defense response to Gram-positive bacterium (biological process, GO:0050830)
- K9IGK3: involved in, ISS

detection of hypoxia (biological process, GO:0070483)
- K9IKD5: involved in, ISS

embryonic digestive tract development (biological process, GO:0048566)
- K9IXN8: involved in, ISS

endochondral bone morphogenesis (biological process, GO:0060350)
- K9INJ3 (Bone morphogenetic protein receptor type-2): involved in, ISS

endothelial cell activation (biological process, GO:0042118)
- K9IKT9: involved in, ISS

entrainment of circadian clock (biological process, GO:0009649)
- K9IKF3: involved in, ISS (occurs in pinealocyte)
- K9IJT1: involved in, ISS (occurs in pinealocyte)
- K9IJ43: involved in, ISS (occurs in pinealocyte)

epithelial cell differentiation (biological process, GO:0030855)
- K9IXN8: acts upstream of, ISS

epithelial to mesenchymal transition (biological process, GO:0001837)
- K9IXN8: involved in, ISS

extrinsic apoptotic signaling pathway (biological process, GO:0097191)
- K9IXN8: involved in, ISS

eye development (biological process, GO:0001654)
- K9IXN8: involved in, ISS

face morphogenesis (biological process, GO:0060325)
- K9IKD5: involved in, ISS

glial cell migration (biological process, GO:0008347)
- K9IXN8: involved in, ISS

hair follicle development (biological process, GO:0001942)
- K9IXN8: involved in, ISS

heart development (biological process, GO:0007507)
- K9IKT9: involved in, ISS
- K9IXN8: involved in, ISS

heart morphogenesis (biological process, GO:0003007)
- K9IXN8: involved in, ISS

inflammatory response to antigenic stimulus (biological process, GO:0002437)
- K9IGK3: involved in, ISS

intracellular signal transduction (biological process, GO:0035556)
- K9IKT9: involved in, ISS

lymph node development (biological process, GO:0048535)
- K9IWS7: involved in, ISS

mesenchymal cell differentiation (biological process, GO:0048762)
- K9IKT9: involved in, ISS

mesenchyme migration (biological process, GO:0090131)
- K9J2I1 (Putative actin aortic smooth muscle-like isoform 1): involved in, ISS

negative regulation of activation-induced cell death of T cells (biological process, GO:0070236)
- K9IWS7: involved in, ISS

negative regulation of blood coagulation (biological process, GO:0030195)
- LTF (Lactotransferrin): involved in, IDA PMID:7740503; involved in, IDA PMID:9795244; involved in, IDA PMID:10556567

negative regulation of cell growth (biological process, GO:0030308)
- K9IXN8: involved in, ISS

negative regulation of cell population proliferation (biological process, GO:0008285)
- K9IXN8: involved in, ISS
- K9IKD5: involved in, ISS

negative regulation of epithelial cell proliferation (biological process, GO:0050680)
- K9IXN8: involved in, ISS

negative regulation of gene expression (biological process, GO:0010629)
- K9IGK3: involved in, ISS

negative regulation of macrophage cytokine production (biological process, GO:0010936)
- K9IXN8: involved in, ISS
- K9IKD5: involved in, ISS

phototransduction, visible light (biological process, GO:0007603)
- K9IKF3: involved in, ISS (occurs in pinealocyte)
- K9IJT1: involved in, ISS (occurs in pinealocyte)
- K9IJ43: involved in, ISS (occurs in pinealocyte)

positive regulation of CD8-positive, alpha-beta cytotoxic T cell extravasation (biological process, GO:2000454)
- K9IWS7: involved in, ISS

positive regulation of DNA-templated transcription (biological process, GO:0045893)
- K9IKT9: involved in, ISS
- K9IKD5: involved in, ISS

positive regulation of SMAD protein signal transduction (biological process, GO:0060391)
- K9IXN8: involved in, ISS

positive regulation of T cell mediated cytotoxicity (biological process, GO:0001916)
- K9IWS7: involved in, ISS

positive regulation of activated T cell proliferation (biological process, GO:0042104)
- K9IWS7: involved in, ISS

positive regulation of adaptive immune response (biological process, GO:0002821)
- K9IWS7: involved in, ISS

positive regulation of adenosine receptor signaling pathway (biological process, GO:0060168)
- K9IXP4: involved in, ISS

positive regulation of cardioblast differentiation (biological process, GO:0051891)
- K9IXN8: involved in, ISS

positive regulation of cartilage development (biological process, GO:0061036)
- K9INJ3: involved in, ISS

positive regulation of cell adhesion mediated by integrin (biological process, GO:0033630)
- K9IXN8: involved in, ISS

positive regulation of cell population proliferation (biological process, GO:0008284)
- K9IXN8: involved in, ISS
- K9IKD5: involved in, ISS

positive regulation of collagen biosynthetic process (biological process, GO:0032967)
- K9IKD5: involved in, ISS

positive regulation of endothelial cell proliferation (biological process, GO:0001938)
- K9IKT9: involved in, ISS

positive regulation of epithelial cell migration (biological process, GO:0010634)
- K9IXN8: involved in, ISS

positive regulation of epithelial to mesenchymal transition (biological process, GO:0010718)
- K9IXN8: involved in, ISS
- K9IKD5: involved in, ISS

positive regulation of gene expression (biological process, GO:0010628)
- K9IKT9: involved in, ISS
- K9IGK3: involved in, ISS
- K9J2I1: involved in, ISS (has input UniProtKB:E1C3A6)

positive regulation of heart contraction (biological process, GO:0045823)
- K9IXN8: involved in, ISS

positive regulation of integrin biosynthetic process (biological process, GO:0045726)
- K9IXN8: acts upstream of, ISS

positive regulation of neuron apoptotic process (biological process, GO:0043525)
- K9IXN8: involved in, ISS

positive regulation of phosphatidylinositol 3-kinase/protein kinase B signal transduction (biological process, GO:0051897)
- K9IXN8: involved in, ISS

positive regulation of protein secretion (biological process, GO:0050714)
- K9IXN8: involved in, ISS

positive regulation of stress-activated MAPK cascade (biological process, GO:0032874)
- K9IXN8: involved in, ISS

positive regulation of timing of catagen (biological process, GO:0051795)
- K9IXN8: involved in, ISS

positive regulation of type II interferon production (biological process, GO:0032729)
- K9IWS7: involved in, ISS

protein folding (biological process, GO:0006457)
- K9IWT2 (Peptidyl-prolyl cis-trans isomerase): involved in, ISS
- K9IXL8 (Cartilage-associated protein): involved in, ISS

protein sumoylation (biological process, GO:0016925)
- K9IFT5 (Small ubiquitin-related modifier): involved in, ISS

proteoglycan biosynthetic process (biological process, GO:0030166)
- K9INJ3: involved in, ISS

regulation of cell population proliferation (biological process, GO:0042127)
- K9IXN8: involved in, ISS

regulation of epithelial to mesenchymal transition (biological process, GO:0010717)
- K9IKT9: involved in, ISS

regulation of gene expression (biological process, GO:0010468)
- K9IKT9: involved in, ISS

regulation of neurogenesis (biological process, GO:0050767)
- K9IGK3: involved in, ISS

regulation of sensory perception of pain (biological process, GO:0051930)
- K9IXP4: involved in, ISS (part of detection of temperature stimulus involved in sensory perception of pain)

regulation of stem cell proliferation (biological process, GO:0072091)
- K9IGK3: involved in, ISS

regulation of transforming growth factor beta2 production (biological process, GO:0032909)
- K9IXN8: involved in, ISS

response to antibiotic (biological process, GO:0046677)
- K9J2M6 (Histidine kinase/HSP90-like ATPase domain-containing protein): involved in, ISS

response to cold (biological process, GO:0009409)
- K9J2M6: involved in, ISS
- K9J1X2 (60 kDa heat shock protein, mitochondrial): involved in, ISS

response to growth hormone (biological process, GO:0060416)
- K9J540 (Insulin-like growth factor-binding protein 5): involved in, ISS
- K9IKN4 (RAC-alpha serine/threonine-protein kinase): involved in, ISS

response to heat (biological process, GO:0009408)
- K9J2M6: involved in, ISS

response to hypoxia (biological process, GO:0001666)
- K9IKD5: involved in, ISS

response to insulin-like growth factor stimulus (biological process, GO:1990418)
- K9IKN4: involved in, ISS

response to lipopolysaccharide (biological process, GO:0032496)
- K9IGK3: involved in, ISS

response to progesterone (biological process, GO:0032570)
- K9IXN8: involved in, ISS
- K9IKD5: involved in, ISS

response to wounding (biological process, GO:0009611)
- K9IXN8: involved in, ISS

salivary gland morphogenesis (biological process, GO:0007435)
- K9IXN8: involved in, ISS
- K9IKD5: involved in, ISS

sarcomere organization (biological process, GO:0045214)
- K9IN66 (F-actin cross-linking protein): involved in, ISS (occurs in skeletal muscle myoblast)
- K9IU88 (F-actin cross-linking protein): involved in, ISS (occurs in skeletal muscle myoblast)

signal transduction (biological process, GO:0007165)
- K9IXN8: involved in, ISS

signaling (biological process, GO:0023052)
- K9IXN8: involved in, ISS

skeletal muscle fiber development (biological process, GO:0048741)
- K9IN66: involved in, ISS (occurs in skeletal muscle myoblast)
- K9IU88: involved in, ISS (occurs in skeletal muscle myoblast)

skeletal muscle satellite cell migration (biological process, GO:1902766)
- K9IGE7 (Putative transforming protein rhoa): involved in, ISS

spleen development (biological process, GO:0048536)
- K9IWS7: involved in, ISS

thiamine metabolic process (biological process, GO:0006772)
- K9IXP4: involved in, ISS

thymus development (biological process, GO:0048538)
- K9IWS7: involved in, ISS

transforming growth factor beta receptor signaling pathway (biological process, GO:0007179)
- K9IKT9: involved in, ISS
- K9IXN8: involved in, ISS
- K9IKD5: involved in, ISS

wound healing, spreading of cells (biological process, GO:0044319)
- K9IGE7: involved in, ISS

5'-nucleotidase activity (molecular function, GO:0008253)
- K9IXP4: enables, ISS

DNA binding (molecular function, GO:0003677)
- K9IGK3: enables, ISS

DNA binding, bending (molecular function, GO:0008301)
- K9IYW4: enables, ISS
- K9IWQ3: enables, ISS
- K9IGK3: enables, ISS

N-acylneuraminate cytidylyltransferase activity (molecular function, GO:0008781)
- K9IXS0 (N-acylneuraminate cytidylyltransferase): enables, ISS

RNA polymerase II cis-regulatory region sequence-specific DNA binding (molecular function, GO:0000978)
- K9IKQ8 (Nuclear respiratory factor 1 NLS/DNA-binding dimerisation domain-containing protein): enables, ISS

acid phosphatase activity (molecular function, GO:0003993)
- K9IXP4: enables, ISS

alpha-actinin binding (molecular function, GO:0051393)
- K9IN66: enables, ISS
- K9IU88: enables, ISS

amyloid-beta binding (molecular function, GO:0001540)
- K9IXN8: enables, ISS

bubble DNA binding (molecular function, GO:0000405)
- K9IYW4: enables, ISS

cis-regulatory region sequence-specific DNA binding (molecular function, GO:0000987)
- K9IGK3: enables, ISS

double-stranded DNA binding (molecular function, GO:0003690)
- K9IGK3: enables, ISS

eukaryotic initiation factor 4E binding (molecular function, GO:0008190)
- K9IGR2 (Putative eukaryotic translation initiation factor 4e-binding protein): enables, ISS

four-way junction DNA binding (molecular function, GO:0000400)
- K9IYW4: enables, ISS
- K9IWQ3: enables, ISS

identical protein binding (molecular function, GO:0042802)
- K9IKD5: enables, ISS

insulin-like growth factor binding (molecular function, GO:0005520)
- K9J3V3 (Insulin-like growth factor 1 receptor): enables, ISS
- K9IQ63 (Insulin-like growth factor 1 receptor): enables, ISS

lysophosphatidic acid phosphatase activity (molecular function, GO:0052642)
- K9IXP4: enables, ISS

non-sequence-specific DNA binding, bending (molecular function, GO:0044378)
- K9IGK3: enables, ISS

peptidyl-prolyl cis-trans isomerase activity (molecular function, GO:0003755)
- K9IWT2: enables, ISS

phosphatase activity (molecular function, GO:0016791)
- K9IXP4: enables, ISS

phosphatidylinositol-4,5-bisphosphate phospholipase C activity (molecular function, GO:0004435)
- K9IP10 (1-phosphatidylinositol 4,5-bisphosphate phosphodiesterase): enables, ISS
- K9INY7 (1-phosphatidylinositol 4,5-bisphosphate phosphodiesterase): enables, ISS

protein binding (molecular function, GO:0005515)
- K9IWT2: enables, ISS
- K9IXL8: enables, ISS

protein homodimerization activity (molecular function, GO:0042803)
- K9IN66: enables, ISS
- K9IXN8: enables, ISS
- K9IKQ8: enables, ISS
- K9IU88: enables, ISS

signaling receptor binding (molecular function, GO:0005102)
- K9IXN8: enables, ISS

supercoiled DNA binding (molecular function, GO:0097100)
- K9IYW4: enables, ISS
- K9IGK3: enables, ISS

thiamine phosphate phosphatase activity (molecular function, GO:0042131)
- K9IXP4: enables, ISS

transcription corepressor activity (molecular function, GO:0003714)
- K9IJY6 (Histone deacetylase): enables, ISS

transforming growth factor beta binding (molecular function, GO:0050431)
- K9IKT9: enables, ISS
- K9IKD5: enables, ISS

transforming growth factor beta receptor activity, type I (molecular function, GO:0005025)
- K9IKT9: enables, ISS

transforming growth factor beta receptor binding (molecular function, GO:0005160)
- K9IXN8: enables, ISS

type I transforming growth factor beta receptor binding (molecular function, GO:0034713)
- K9IKD5: enables, ISS

type II transforming growth factor beta receptor binding (molecular function, GO:0005114)
- K9IXN8: enables, ISS
- K9IKD5: enables, ISS

type III transforming growth factor beta receptor binding (molecular function, GO:0034714)
- K9IXN8: enables, ISS
- K9IKD5: enables, ISS

vinculin binding (molecular function, GO:0017166)
- K9IN66: enables, ISS
- K9IU88: enables, ISS

actin cytoskeleton (cellular component, GO:0015629)
- K9J3Y2 (Ras GTPase-activating-like protein IQGAP1): colocalizes with, ISS (part of neuron)

bicellular tight junction (cellular component, GO:0005923)
- K9IN66: located in, ISS
- K9IU88: located in, ISS

brush border (cellular component, GO:0005903)
- K9INR1 (Vinculin): located in, ISS

cell body (cellular component, GO:0044297)
- K9J2I1: located in, ISS (part of mesenchymal stem cell)

cell leading edge (cellular component, GO:0031252)
- K9IN66: located in, ISS
- K9IU88: located in, ISS

chromatin (cellular component, GO:0000785)
- K9IGK3: located in, ISS

cytoplasm (cellular component, GO:0005737)
- K9J2M6: located in, ISS
- K9IGK3: located in, ISS
- K9J2I1: located in, ISS (part of mesenchymal stem cell)
- K9IX89 (Eukaryotic translation initiation factor 2 subunit 1): located in, ISS

cytoskeleton (cellular component, GO:0005856)
- K9J2K5 (Putative actin-related protein): located in, ISS
- K9IS26 (Putative actin-related protein): located in, ISS

cytosol (cellular component, GO:0005829)
- K9IGR2: located in, ISS

dense body (cellular component, GO:0097433)
- K9IN66: located in, ISS
- K9J2K5: located in, ISS
- K9IS26: located in, ISS
- K9IU88: located in, ISS

endoplasmic reticulum membrane (cellular component, GO:0005789)
- K9ILM5 (Calnexin): located in, ISS

extracellular matrix (cellular component, GO:0031012)
- K9IXN8: located in, ISS
- K9IKD5: located in, ISS

extracellular region (cellular component, GO:0005576)
- K9IXN8: located in, ISS
- LTF: located in, IDA PMID:23748026; located in, IDA PMID:7740503; located in, IDA PMID:9795244
- K9IGK3: located in, ISS
- K9IXP4: located in, ISS (part of cerebrospinal fluid; part of blood serum; part of seminal fluid)

filopodium (cellular component, GO:0030175)
- K9J2I1: located in, ISS (part of mesenchymal stem cell)

focal adhesion (cellular component, GO:0005925)
- K9IN66: located in, ISS
- K9J2K5: located in, ISS
- K9IS26: located in, ISS
- K9IU88: located in, ISS

inner dense plaque of desmosome (cellular component, GO:0090637)
- K9IN66: located in, ISS
- K9INR1: located in, ISS
- K9IU88: located in, ISS

lamellipodium (cellular component, GO:0030027)
- K9IN66: located in, ISS
- K9IU88: located in, ISS
- K9J2I1: located in, ISS (part of mesenchymal stem cell)

lateral plasma membrane (cellular component, GO:0016328)
- K9IN66: located in, ISS
- K9IU88: located in, ISS

membrane (cellular component, GO:0016020)
- K9IKT9: located in, ISS
- K9IJT1: located in, ISS (part of retina; part of pineal body)
- K9IJ43: located in, ISS (part of retina; part of pineal body)

neuron projection (cellular component, GO:0043005)
- K9J3Y2: located in, ISS

nucleus (cellular component, GO:0005634)
- K9J2M6: located in, ISS
- K9J2L0 (Actin-related protein 6): located in, ISS
- K9IKQ8: located in, ISS
- K9IGK3: located in, ISS

outer dense plaque of desmosome (cellular component, GO:0090636)
- K9IN66: located in, ISS
- K9INR1: located in, ISS
- K9IU88: located in, ISS

photoreceptor outer segment (cellular component, GO:0001750)
- K9IJT1: located in, ISS (part of retina)
- K9IJ43: located in, ISS (part of retina)

plasma membrane (cellular component, GO:0005886)
- K9J3V3: located in, ISS
- K9J2K5: located in, ISS
- K9INR1: located in, ISS
- K9IS26: located in, ISS
- K9IQ63: located in, ISS
- K9J2B9 (Protein kinase C): located in, ISS
- K9IXP4: located in, ISS (part of growth cone; part of spinal cord; part of sensory neuron of dorsal root ganglion; part of pain receptor cell)

protein-containing complex (cellular component, GO:0032991)
- K9IWT2: part of, ISS
- K9IXL8: part of, ISS

ripoptosome (cellular component, GO:0097342)
- K9IWS7: part of, ISS

sarcolemma (cellular component, GO:0042383)
- K9IN66: located in, ISS
- K9IU88: located in, ISS

smooth muscle dense body (cellular component, GO:0030486)
- K9IN66: located in, ISS
- K9IU88: located in, ISS

stress fiber (cellular component, GO:0001725)
- K9IN66: located in, ISS
- K9IU88: located in, ISS

terminal web (cellular component, GO:1990357)
- K9IN66: located in, ISS
- K9INR1: located in, ISS
- K9IU88: located in, ISS

vesicle membrane (cellular component, GO:0012506)
- K9IXP4: located in, ISS (part of growth cone; part of spinal cord; part of sensory neuron of dorsal root ganglion; part of pain receptor cell)

zonula adherens (cellular component, GO:0005915)
- K9IN66: located in, ISS
- K9INR1: located in, ISS
- K9IU88: located in, ISS
